high myopia-sensorineural deafness syndrome
Mus musculus, Alliance of Genome Resources disease annotations

A syndrome characterized by severe myopia and moderate to profound, bilateral, progressive sensorineural hearing loss that has material basis in homozygous or compound heterozygous mutation in the SLITRK6 gene on chromosome 13q31.1.

Identifier: DOID:0111628
Synonyms: deafness and myopia; deafness and myopia syndrome; DFNMYP
Parent terms: is a autosomal recessive disease; is a sensorineural hearing loss; is a syndrome; is a High Myopia; is a Deafness
Evidence codes: IEA electronic annotation; TAS traceable author statement

Associated genes (1):
- Slitrk6 (SLIT and NTRK-like family, member 6): implicated, TAS (Slitrk6<tm1.1Jaru>) PMID:23543054 | implicated via orthology, IEA based on SLITRK6 (Hsa)
